melanocyte adhesion
Canis lupus familiaris, Gene Ontology annotations

The attachment of a melanocyte to another cell via adhesion molecules.

Identifier: GO:0097326
Parent terms: is a epithelial cell-cell adhesion
Aspect: biological process
Evidence codes: IEA electronic annotation; ISS sequence or structural similarity

Genes annotated directly (1):
- KIT (KIT proto-oncogene, receptor tyrosine kinase): involved in, ISS; IEA
